# regulation of glycogen metabolic process (GO:0070873)

Organism: Danio rerio
Source: FishEnrichr library GO Biological Process GeneRIF Predicted zscore
Set type: genes predicted for the term from their co-expression with genes already linked to it

Genes (84):
sox7, robo4, ltbp3, mical2a, cdh5, ednraa, fermt2, notch1b, egr1, foxc1b, foxc1a, tmem88a, kdrl, kank3, kdm6ba, kdr, ddit3, pdgfrb, creb3l2, myh10, sox18, hspg2, klf6a, acvrl1, il6st,
egfra, il4r.1, vegfaa, jam3b, epas1b, ccdc80, plod1a, hapln1a, fgfr2, jun, tgfb3, dll4, frem1b, crispld2, egfl7, hes1, gata5, sptan1, zeb1b, cxcl18b, dusp6, serpine1, flt1, cav1, cdh2,
spry4, flt4, socs3a, trpv4, gas6, smad3a, rhoua, igf2b, dpt, igfbp6b, itgb1a, fosl2, lzts2a, crip2, ntn1a, adgra2, fosab, esama, cldn5a, gna12a, zbtb4, tie1, aqp8a.1, bag3, bmp10,
heg1, ldb2a, mcamb, myo18ab, tgfb2, sdc4, wwtr1, macf1a, tcf21
